positive regulation of lipid transport across blood-brain barrier
Macaca mulatta, Gene Ontology annotations

Any process that activates or increases the frequency, rate or extent of lipid transport across blood-brain barrier.

Identifier: GO:1903002
Synonyms: positive regulation of lipid transport across blood brain barrier; up regulation of lipid transport across blood brain barrier; up-regulation of lipid transport across blood brain barrier; upregulation of lipid transport across blood brain barrier
Parent terms: is a positive regulation of lipid transport; is a positive regulation of transport across blood-brain barrier; is a regulation of lipid transport across blood-brain barrier
Regulates: positively regulates lipid transport across blood-brain barrier
Aspect: biological process
Evidence codes: IEA electronic annotation

Genes annotated directly (1):
- APOE (apolipoprotein E): involved in, IEA
